Organism: Nakaseomyces glabratus CBS 138
Source: Gene Ontology annotations
Aspect: biological process
Evidence codes: IEA electronic annotation

Genes annotated directly (1):
- CAGL0J09108g: acts upstream of or within, IEA

Further genes annotated to more specific terms (1):
CAGL0M00528g

GO term: ERAD pathway
The protein catabolic pathway which targets endoplasmic reticulum (ER)-resident proteins for degradation by the cytoplasmic proteasome. It begins with recognition of the ER-resident protein, includes retrotranslocation (dislocation) of the protein from the ER to the cytosol, protein modifications necessary for correct substrate transfer (e.g. ubiquitination), transport of the protein to the proteasome, and ends with degradation of the protein by the cytoplasmic proteasome.
Identifier: GO:0036503
Synonyms: endoplasmic reticulum-associated degradation; protein degradation by ERAD
Parent terms: is a proteasomal protein catabolic process; is a response to endoplasmic reticulum stress; is a response to chemical
Child terms with annotated genes: ubiquitin-dependent glycoprotein ERAD pathway (1)
